Relations of Homo sapiens FAM43B in curated interaction databases, through Pathway Commons

FAM43B interacts with DDX39A (BioGRID) [PMID 32393512]; PIPSL (BioGRID) [PMID 33961781].